RBP5 (Homo sapiens): relations recorded in MSigDB transcription factor motif sets

RBP5 has its expression controlled by ATF2; ATF3; ATF4; CREB1; E4F1; JUN; LMO2; MYOD1; NF1; NFE2L1; PAX4; SP3; SPI1; SREBF1; TCF3; XBP1.